# aconitate decarboxylase activity

Organism: Homo sapiens
Source: Gene Ontology annotations
Aspect: molecular function
Evidence codes: IBA biological aspect of ancestor; IDA direct assay; IEA electronic annotation

Catalysis of the reaction: cis-aconitate + H+ = CO2 + itaconate.

Genes annotated directly (1):
- ACOD1 (aconitate decarboxylase 1): enables, IDA PMID:23610393; IDA PMID:31548418; IDA PMID:35662396; IEA; 1 more

Identifier: GO:0047613
Parent terms: is a carboxy-lyase activity
